VAR-10300
Homo sapiens, Probes & Drugs

Targets (4):
- BACE1 (beta-secretase 1): biochemical pActivity 5.8
- MAOA (monoamine oxidase A): biochemical pActivity 5.21
- ACHE (acetylcholinesterase (Yt blood group)): biochemical pActivity 5.75
- MAOB (monoamine oxidase B): biochemical pActivity 5.82
